Burkholderia pseudomallei 1710b: curated Gene Ontology annotations
Source: UniProt-GOA
Evidence codes: EXP inferred from experiment; ISS sequence or structural similarity

L-tryptophan catabolic process (biological process, GO:0006569)
- kynB (Kynurenine formamidase): involved in, ISS
- kynA (Tryptophan 2,3-dioxygenase): involved in, ISS

symbiont-mediated disruption of host phagosome (biological process, GO:0141160)
- bipB (Translocator protein BipB): involved in, EXP PMID:28848712

4-hydroxyproline epimerase activity (molecular function, GO:0047580)
- BURPS1710b_A1887 (4-hydroxyproline 2-epimerase): enables, EXP PMID:24980702

L-tryptophan 2,3-dioxygenase activity (molecular function, GO:0004833)
- kynA: enables, ISS

acetylputrescine deacetylase activity (molecular function, GO:0047609)
- aphA (Acetylpolyamine amidohydrolase): enables, ISS

arylformamidase activity (molecular function, GO:0004061)
- kynB: enables, ISS

heme binding (molecular function, GO:0020037)
- kynA: enables, ISS

transaldolase activity (molecular function, GO:0004801)
- tal (Transaldolase): enables, ISS
